# Cadaverine

Organism: Homo sapiens
Source: Harmonizome dataset MW Enzyme Metabolite Associations
Set type: metabolite
Association: protein-metabolite associations from low-throughput or high-throughput metabolomics studies
Measurement: association by data aggregation

An alkane-alpha,omega-diamine comprising a straight-chain pentane core with amino substitutents at positions 1 and 5. A colourless syrupy liquid diamine with a distinctive unpleasant odour, it is a homologue of putresceine and is formed by the bacterial decarboxylation of lysine that occurs during protein hydrolysis during putrefaction of animal tissue. It is also found in plants such as soyabean. (Chemical Entities of Biological Interest Ontology, CHEBI_18127)

Genes (2):
- AOC3 (amine oxidase copper containing 3)
- SRM (spermidine synthase)

Link: https://www.kegg.jp/entry/C01672
